Organism: Rattus norvegicus
Source: Rat Genome Database disease ontology annotations
Evidence codes: ISO sequence orthology

Genes annotated directly (1):
- Sycp2l (synaptonemal complex protein 2-like): ISO from OMIM; ISO from ClinVar PMID:25741868

Disease: PREMATURE OVARIAN FAILURE 24
This disease is characterized by the development of secondary amenorrhea in the fourth decade of life, with a dearth of antral follicles detected on ultrasound.
Identifier: DOID:9008728
Synonyms: POF24; primary ovarian insufficiency 24
Parent terms: is a Premature Ovarian Failure, Familial
